resistance to chemicals: increased (gepinacin)
Nakaseomyces glabratus CBS 138, Candida Genome Database phenotype annotations

Parent terms: is a resistance to chemicals: increased

Genes whose perturbation gives this phenotype (1):
- GWT1 (glucosaminyl-phosphotidylinositol O-acyltransferase): gain of function, haploid, classical genetics PMID:31611349
